UC-9 iModulon
Vibrio natriegens ATCC 14048, iModulonDB, dataset precise104

Function: Unknown
Category: Uncharacterized
Method: independent component analysis of an RNA expression compendium
Expression variance explained: 0.17%

Member genes:
- PN96_RS10505: 3-keto-5-aminohexanoate cleavage protein [Function unknown]
- PN96_RS10510: aspartate aminotransferase family protein [Amino acid transport and metabolism]
